Set: defective dna repair after ultraviolet radiation damage
Species: Homo sapiens
Database: Harmonizome dataset HPO Gene-Disease Associations
Link: http://compbio.charite.de/hpoweb/showterm?id=HP:0003079
Set type: phenotype
Association: gene-phenotype associations by mapping disease genes to disease phenotypes
Measurement: association by data aggregation

Genes (7):
ERCC6, ERCC4, ERCC5, XPA, XPC, DDB2, ERCC2
